Organism: Homo sapiens
Source: miEAA, miRTarBase mature

microRNAs (37):
- hsa-miR-122-5p
- hsa-miR-9500
- hsa-miR-218-1-3p
- hsa-miR-659-3p
- hsa-miR-5584-5p
- hsa-miR-3153
- hsa-miR-6750-5p
- hsa-miR-1286
- hsa-miR-27b-3p
- hsa-miR-3189-3p
- hsa-miR-4424
- hsa-miR-6739-5p
- hsa-miR-141-5p
- hsa-miR-93-5p
- hsa-miR-516a-5p
- hsa-miR-500b-3p
- hsa-miR-6862-3p
- hsa-miR-6733-5p
- hsa-miR-6822-5p
- hsa-miR-27a-3p
- hsa-miR-500a-5p
- hsa-miR-484
- hsa-miR-491-3p
- hsa-miR-548m
- hsa-miR-212-5p
- hsa-miR-4722-5p
- hsa-miR-362-5p
- hsa-miR-4267
- hsa-miR-500b-5p
- hsa-miR-3942-3p
- hsa-miR-423-3p
- hsa-miR-6807-5p
- hsa-miR-873-5p
- hsa-miR-320a-3p
- hsa-miR-10b-3p
- hsa-miR-1277-5p
- hsa-miR-5100

microRNA set: NPEPPS
